GO0006096 glycolysis
Mus musculus, miEAA, miRWalk GO mature

microRNAs (16):
- mmu-miR-30e-5p
- mmu-miR-149-5p
- mmu-miR-122-5p
- mmu-miR-19b-3p
- mmu-miR-541-5p
- mmu-miR-362-5p
- mmu-miR-758-3p
- mmu-miR-7b-5p
- mmu-miR-301b-3p
- mmu-miR-181a-5p
- mmu-miR-34b-5p
- mmu-miR-24-3p
- mmu-miR-15a-5p
- mmu-miR-26a-5p
- mmu-miR-181b-5p
- mmu-miR-324-3p
